# positive regulation of double-strand break repair via homologous recombination (GO:1905168)

Organism: Homo sapiens
Source: miEAA, GO Annotations indirect mature

microRNAs (730):
hsa-let-7a-3p hsa-let-7a-5p hsa-let-7b-3p hsa-let-7b-5p hsa-let-7c-5p hsa-let-7e-5p hsa-let-7f-1-3p hsa-let-7f-2-3p hsa-let-7i-3p hsa-let-7i-5p hsa-miR-1-3p hsa-miR-100-5p hsa-miR-101-3p hsa-miR-103a-3p hsa-miR-106a-5p hsa-miR-106b-3p hsa-miR-106b-5p hsa-miR-107 hsa-miR-10a-5p hsa-miR-1179 hsa-miR-1185-1-3p hsa-miR-1185-2-3p hsa-miR-1200 hsa-miR-1202 hsa-miR-1203
hsa-miR-122-5p hsa-miR-1225-3p hsa-miR-1225-5p hsa-miR-1226-3p hsa-miR-1229-3p hsa-miR-1229-5p hsa-miR-122b-5p hsa-miR-1234-3p hsa-miR-1237-5p hsa-miR-124-3p hsa-miR-1245b-3p hsa-miR-1248 hsa-miR-1253 hsa-miR-1255a hsa-miR-1255b-2-3p hsa-miR-1255b-5p hsa-miR-125b-5p hsa-miR-126-5p hsa-miR-1260b hsa-miR-1267 hsa-miR-127-5p hsa-miR-1270 hsa-miR-1271-5p hsa-miR-1273h-3p hsa-miR-1273h-5p
hsa-miR-1275 hsa-miR-1276 hsa-miR-1277-5p hsa-miR-128-3p hsa-miR-1283 hsa-miR-1285-3p hsa-miR-1285-5p hsa-miR-129-1-3p hsa-miR-129-2-3p hsa-miR-129-5p hsa-miR-1294 hsa-miR-1295a hsa-miR-1296-5p hsa-miR-1298-3p hsa-miR-1301-3p hsa-miR-1303 hsa-miR-1304-3p hsa-miR-1307-3p hsa-miR-130a-3p hsa-miR-130b-3p hsa-miR-132-3p hsa-miR-1321 hsa-miR-134-5p hsa-miR-135a-5p hsa-miR-135b-3p
hsa-miR-135b-5p hsa-miR-138-5p hsa-miR-142-3p hsa-miR-143-5p hsa-miR-145-5p hsa-miR-148b-3p hsa-miR-149-3p hsa-miR-149-5p hsa-miR-151a-3p hsa-miR-154-3p hsa-miR-155-5p hsa-miR-15a-5p hsa-miR-15b-5p hsa-miR-16-5p hsa-miR-17-5p hsa-miR-181b-5p hsa-miR-182-5p hsa-miR-1827 hsa-miR-183-3p hsa-miR-183-5p hsa-miR-185-3p hsa-miR-185-5p hsa-miR-187-5p hsa-miR-188-5p hsa-miR-18a-5p
hsa-miR-18b-5p hsa-miR-1908-5p hsa-miR-190a-3p hsa-miR-191-3p hsa-miR-1910-3p hsa-miR-192-3p hsa-miR-192-5p hsa-miR-193b-3p hsa-miR-194-5p hsa-miR-195-5p hsa-miR-196a-5p hsa-miR-197-3p hsa-miR-1976 hsa-miR-19a-3p hsa-miR-19b-3p hsa-miR-200b-3p hsa-miR-200c-3p hsa-miR-203a-3p hsa-miR-2053 hsa-miR-206 hsa-miR-20a-5p hsa-miR-20b-5p hsa-miR-21-5p hsa-miR-2110 hsa-miR-212-3p
hsa-miR-214-5p hsa-miR-215-5p hsa-miR-216a-5p hsa-miR-216b-5p hsa-miR-218-5p hsa-miR-219a-1-3p hsa-miR-219a-2-3p hsa-miR-221-3p hsa-miR-221-5p hsa-miR-222-3p hsa-miR-222-5p hsa-miR-223-3p hsa-miR-224-3p hsa-miR-2278 hsa-miR-2392 hsa-miR-23a-3p hsa-miR-23a-5p hsa-miR-23b-5p hsa-miR-24-3p hsa-miR-2467-3p hsa-miR-25-3p hsa-miR-2682-3p hsa-miR-2682-5p hsa-miR-26a-5p hsa-miR-26b-5p
hsa-miR-27a-3p hsa-miR-28-5p hsa-miR-29a-3p hsa-miR-29b-3p hsa-miR-29c-3p hsa-miR-301a-3p hsa-miR-301b-3p hsa-miR-302a-3p hsa-miR-302b-3p hsa-miR-302c-3p hsa-miR-302c-5p hsa-miR-302d-3p hsa-miR-302e hsa-miR-3074-3p hsa-miR-3074-5p hsa-miR-30a-5p hsa-miR-30b-3p hsa-miR-30b-5p hsa-miR-30c-1-3p hsa-miR-30c-2-3p hsa-miR-31-5p hsa-miR-3116 hsa-miR-3118 hsa-miR-3122 hsa-miR-3123
hsa-miR-3126-3p hsa-miR-3126-5p hsa-miR-3128 hsa-miR-3130-5p hsa-miR-3135b hsa-miR-3136-5p hsa-miR-3138 hsa-miR-3139 hsa-miR-3140-3p hsa-miR-3143 hsa-miR-3148 hsa-miR-3149 hsa-miR-3154 hsa-miR-3162-5p hsa-miR-3163 hsa-miR-3167 hsa-miR-3176 hsa-miR-3179 hsa-miR-3187-5p hsa-miR-3189-3p hsa-miR-3190-5p hsa-miR-3191-5p hsa-miR-3192-5p hsa-miR-3194-5p hsa-miR-320a-3p
hsa-miR-320b hsa-miR-320e hsa-miR-324-3p hsa-miR-324-5p hsa-miR-326 hsa-miR-329-5p hsa-miR-330-3p hsa-miR-331-3p hsa-miR-335-5p hsa-miR-338-3p hsa-miR-339-5p hsa-miR-33a-5p hsa-miR-33b-5p hsa-miR-340-3p hsa-miR-340-5p hsa-miR-346 hsa-miR-34a-5p hsa-miR-34b-3p hsa-miR-34b-5p hsa-miR-34c-5p hsa-miR-3529-3p hsa-miR-3529-5p hsa-miR-3605-5p hsa-miR-3609 hsa-miR-3611
hsa-miR-3612 hsa-miR-3613-3p hsa-miR-3614-5p hsa-miR-3622a-3p hsa-miR-3622b-3p hsa-miR-3652 hsa-miR-3658 hsa-miR-365a-5p hsa-miR-365b-5p hsa-miR-3662 hsa-miR-3664-3p hsa-miR-3666 hsa-miR-3668 hsa-miR-367-5p hsa-miR-3672 hsa-miR-3678-3p hsa-miR-3680-3p hsa-miR-3681-5p hsa-miR-3682-5p hsa-miR-3686 hsa-miR-3688-3p hsa-miR-3689a-3p hsa-miR-3689b-3p hsa-miR-3689c hsa-miR-3690
hsa-miR-3692-5p hsa-miR-3714 hsa-miR-372-3p hsa-miR-373-3p hsa-miR-374a-5p hsa-miR-374b-5p hsa-miR-375-3p hsa-miR-376c-3p hsa-miR-377-5p hsa-miR-378a-3p hsa-miR-378a-5p hsa-miR-379-5p hsa-miR-380-5p hsa-miR-382-3p hsa-miR-383-5p hsa-miR-3912-3p hsa-miR-3913-5p hsa-miR-3914 hsa-miR-3919 hsa-miR-3925-5p hsa-miR-3926 hsa-miR-3927-3p hsa-miR-3928-5p hsa-miR-3929 hsa-miR-3934-5p
hsa-miR-3940-3p hsa-miR-3940-5p hsa-miR-3944-5p hsa-miR-3960 hsa-miR-3972 hsa-miR-3973 hsa-miR-410-3p hsa-miR-412-3p hsa-miR-424-3p hsa-miR-424-5p hsa-miR-4252 hsa-miR-4254 hsa-miR-4257 hsa-miR-4260 hsa-miR-4261 hsa-miR-4271 hsa-miR-4272 hsa-miR-4277 hsa-miR-4279 hsa-miR-4282 hsa-miR-4289 hsa-miR-429 hsa-miR-4293 hsa-miR-4294 hsa-miR-4295
hsa-miR-4310 hsa-miR-4316 hsa-miR-432-3p hsa-miR-4324 hsa-miR-4328 hsa-miR-4329 hsa-miR-4421 hsa-miR-4423-3p hsa-miR-4423-5p hsa-miR-4430 hsa-miR-4432 hsa-miR-4434 hsa-miR-4436a hsa-miR-4438 hsa-miR-4439 hsa-miR-4447 hsa-miR-4450 hsa-miR-4451 hsa-miR-4452 hsa-miR-4454 hsa-miR-4460 hsa-miR-4464 hsa-miR-4467 hsa-miR-4472 hsa-miR-4474-3p
hsa-miR-4475 hsa-miR-4476 hsa-miR-4477a hsa-miR-4478 hsa-miR-4482-5p hsa-miR-4488 hsa-miR-4499 hsa-miR-449a hsa-miR-449b-5p hsa-miR-449c-5p hsa-miR-4501 hsa-miR-4503 hsa-miR-4507 hsa-miR-450a-1-3p hsa-miR-450a-2-3p hsa-miR-450b-5p hsa-miR-4510 hsa-miR-4511 hsa-miR-4513 hsa-miR-4516 hsa-miR-451b hsa-miR-4522 hsa-miR-4524a-5p hsa-miR-4524b-5p hsa-miR-4525
hsa-miR-4531 hsa-miR-4536-5p hsa-miR-4537 hsa-miR-454-3p hsa-miR-455-3p hsa-miR-4632-3p hsa-miR-4633-3p hsa-miR-4633-5p hsa-miR-4635 hsa-miR-4638-5p hsa-miR-4645-5p hsa-miR-4649-3p hsa-miR-4650-3p hsa-miR-4652-3p hsa-miR-4653-3p hsa-miR-4655-5p hsa-miR-4659a-3p hsa-miR-4659b-3p hsa-miR-4660 hsa-miR-4663 hsa-miR-4665-3p hsa-miR-4665-5p hsa-miR-4668-5p hsa-miR-4670-3p hsa-miR-4673
hsa-miR-4676-5p hsa-miR-4683 hsa-miR-4684-5p hsa-miR-4687-5p hsa-miR-4695-5p hsa-miR-4696 hsa-miR-4697-5p hsa-miR-4698 hsa-miR-4699-5p hsa-miR-4700-3p hsa-miR-4707-3p hsa-miR-4710 hsa-miR-4714-3p hsa-miR-4720-5p hsa-miR-4722-3p hsa-miR-4722-5p hsa-miR-4723-5p hsa-miR-4724-5p hsa-miR-4725-3p hsa-miR-4727-3p hsa-miR-4728-5p hsa-miR-4735-3p hsa-miR-4736 hsa-miR-4739 hsa-miR-4742-3p
hsa-miR-4743-3p hsa-miR-4748 hsa-miR-4751 hsa-miR-4756-3p hsa-miR-4756-5p hsa-miR-4758-3p hsa-miR-4767 hsa-miR-4772-3p hsa-miR-4775 hsa-miR-4778-5p hsa-miR-4786-5p hsa-miR-4789-3p hsa-miR-4789-5p hsa-miR-4793-3p hsa-miR-4796-3p hsa-miR-4799-3p hsa-miR-4799-5p hsa-miR-4800-5p hsa-miR-4802-3p hsa-miR-484 hsa-miR-485-5p hsa-miR-486-3p hsa-miR-487a-3p hsa-miR-490-3p hsa-miR-491-5p
hsa-miR-493-3p hsa-miR-493-5p hsa-miR-496 hsa-miR-497-5p hsa-miR-498-5p hsa-miR-499a-3p hsa-miR-499b-3p hsa-miR-5000-3p hsa-miR-5001-3p hsa-miR-5007-3p hsa-miR-5009-5p hsa-miR-5010-5p hsa-miR-5011-5p hsa-miR-503-5p hsa-miR-504-3p hsa-miR-5047 hsa-miR-505-3p hsa-miR-506-3p hsa-miR-507 hsa-miR-508-5p hsa-miR-5088-3p hsa-miR-5088-5p hsa-miR-5089-5p hsa-miR-5090 hsa-miR-510-5p
hsa-miR-512-5p hsa-miR-5189-5p hsa-miR-5190 hsa-miR-5191 hsa-miR-5195-3p hsa-miR-519a-3p hsa-miR-519b-3p hsa-miR-519c-3p hsa-miR-519d-3p hsa-miR-520a-3p hsa-miR-520b-3p hsa-miR-520c-3p hsa-miR-520d-3p hsa-miR-520e-3p hsa-miR-520f-5p hsa-miR-520g-3p hsa-miR-520h hsa-miR-522-3p hsa-miR-524-3p hsa-miR-525-3p hsa-miR-526b-3p hsa-miR-526b-5p hsa-miR-532-5p hsa-miR-544a hsa-miR-544b
hsa-miR-545-5p hsa-miR-548a-3p hsa-miR-548aa hsa-miR-548ac hsa-miR-548ae-3p hsa-miR-548ah-3p hsa-miR-548ah-5p hsa-miR-548aj-3p hsa-miR-548am-3p hsa-miR-548ap-3p hsa-miR-548aq-3p hsa-miR-548ar-3p hsa-miR-548as-3p hsa-miR-548at-5p hsa-miR-548az-3p hsa-miR-548az-5p hsa-miR-548b-3p hsa-miR-548bb-3p hsa-miR-548c-3p hsa-miR-548d-3p hsa-miR-548e-3p hsa-miR-548e-5p hsa-miR-548f-3p hsa-miR-548h-3p hsa-miR-548j-3p
hsa-miR-548l hsa-miR-548n hsa-miR-548q hsa-miR-548s hsa-miR-548t-3p hsa-miR-548t-5p hsa-miR-548x-3p hsa-miR-548z hsa-miR-552-3p hsa-miR-555 hsa-miR-557 hsa-miR-5571-5p hsa-miR-5572 hsa-miR-5582-3p hsa-miR-5584-3p hsa-miR-5584-5p hsa-miR-5587-5p hsa-miR-5588-5p hsa-miR-561-3p hsa-miR-563 hsa-miR-5681a hsa-miR-5683 hsa-miR-5690 hsa-miR-5692a hsa-miR-5692b
hsa-miR-5692c hsa-miR-5693 hsa-miR-5694 hsa-miR-5697 hsa-miR-5698 hsa-miR-5699-3p hsa-miR-5699-5p hsa-miR-5702 hsa-miR-5703 hsa-miR-575 hsa-miR-577 hsa-miR-580-3p hsa-miR-590-3p hsa-miR-604 hsa-miR-605-5p hsa-miR-6071 hsa-miR-6073 hsa-miR-6077 hsa-miR-6079 hsa-miR-6083 hsa-miR-6086 hsa-miR-612 hsa-miR-6126 hsa-miR-6127 hsa-miR-6129
hsa-miR-6130 hsa-miR-6132 hsa-miR-6133 hsa-miR-615-3p hsa-miR-619-3p hsa-miR-620 hsa-miR-626 hsa-miR-634 hsa-miR-635 hsa-miR-644a hsa-miR-646 hsa-miR-6499-3p hsa-miR-650 hsa-miR-6500-3p hsa-miR-6500-5p hsa-miR-6501-3p hsa-miR-6501-5p hsa-miR-6504-3p hsa-miR-6507-3p hsa-miR-6510-3p hsa-miR-6510-5p hsa-miR-6511a-5p hsa-miR-6512-3p hsa-miR-6513-5p hsa-miR-6514-3p
hsa-miR-6516-5p hsa-miR-652-3p hsa-miR-661 hsa-miR-663a hsa-miR-664a-3p hsa-miR-665 hsa-miR-668-5p hsa-miR-671-5p hsa-miR-6716-5p hsa-miR-6720-3p hsa-miR-6720-5p hsa-miR-6727-3p hsa-miR-6728-3p hsa-miR-6736-3p hsa-miR-6738-3p hsa-miR-6744-5p hsa-miR-6746-5p hsa-miR-6747-3p hsa-miR-6748-3p hsa-miR-6750-5p hsa-miR-6751-5p hsa-miR-6759-3p hsa-miR-676-5p hsa-miR-6760-5p hsa-miR-6765-3p
hsa-miR-6770-3p hsa-miR-6770-5p hsa-miR-6771-3p hsa-miR-6771-5p hsa-miR-6772-5p hsa-miR-6774-5p hsa-miR-6775-5p hsa-miR-6776-3p hsa-miR-6779-3p hsa-miR-6779-5p hsa-miR-6780a-5p hsa-miR-6780b-5p hsa-miR-6781-3p hsa-miR-6782-3p hsa-miR-6785-5p hsa-miR-6786-3p hsa-miR-6787-3p hsa-miR-6787-5p hsa-miR-6788-5p hsa-miR-6790-3p hsa-miR-6792-5p hsa-miR-6793-3p hsa-miR-6799-5p hsa-miR-6801-5p hsa-miR-6803-5p
hsa-miR-6806-3p hsa-miR-6807-5p hsa-miR-6808-5p hsa-miR-6809-5p hsa-miR-6811-3p hsa-miR-6815-3p hsa-miR-6816-3p hsa-miR-6819-3p hsa-miR-6820-5p hsa-miR-6821-3p hsa-miR-6822-3p hsa-miR-6822-5p hsa-miR-6827-3p hsa-miR-6828-5p hsa-miR-6829-5p hsa-miR-6831-5p hsa-miR-6834-5p hsa-miR-6836-5p hsa-miR-6838-5p hsa-miR-6839-3p hsa-miR-6844 hsa-miR-6846-5p hsa-miR-6847-5p hsa-miR-6848-5p hsa-miR-6849-3p
hsa-miR-6849-5p hsa-miR-6855-3p hsa-miR-6857-3p hsa-miR-6857-5p hsa-miR-6860 hsa-miR-6864-3p hsa-miR-6864-5p hsa-miR-6866-3p hsa-miR-6868-5p hsa-miR-6870-3p hsa-miR-6870-5p hsa-miR-6872-3p hsa-miR-6875-3p hsa-miR-6875-5p hsa-miR-6876-3p hsa-miR-6876-5p hsa-miR-6877-3p hsa-miR-6883-5p hsa-miR-6884-5p hsa-miR-6890-3p hsa-miR-6893-5p hsa-miR-7-1-3p hsa-miR-7-2-3p hsa-miR-7-5p hsa-miR-708-3p
hsa-miR-708-5p hsa-miR-7106-5p hsa-miR-7107-5p hsa-miR-7108-3p hsa-miR-7109-5p hsa-miR-7111-5p hsa-miR-7114-5p hsa-miR-7151-3p hsa-miR-7152-5p hsa-miR-7157-5p hsa-miR-7160-5p hsa-miR-744-3p hsa-miR-744-5p hsa-miR-7515 hsa-miR-758-3p hsa-miR-758-5p hsa-miR-760 hsa-miR-766-3p hsa-miR-767-5p hsa-miR-7703 hsa-miR-7844-5p hsa-miR-7851-3p hsa-miR-7852-3p hsa-miR-7855-5p hsa-miR-7856-5p
hsa-miR-7977 hsa-miR-802 hsa-miR-8058 hsa-miR-8063 hsa-miR-8072 hsa-miR-8073 hsa-miR-8076 hsa-miR-8077 hsa-miR-8084 hsa-miR-873-3p hsa-miR-873-5p hsa-miR-874-3p hsa-miR-876-5p hsa-miR-877-3p hsa-miR-887-5p hsa-miR-891a-3p hsa-miR-9-5p hsa-miR-92a-2-5p hsa-miR-92a-3p hsa-miR-92b-3p hsa-miR-93-3p hsa-miR-93-5p hsa-miR-937-5p hsa-miR-939-3p hsa-miR-940
hsa-miR-944 hsa-miR-9500 hsa-miR-96-5p hsa-miR-98-3p hsa-miR-99b-5p
